GO term: phosphatidylinositol 3-kinase activator activity
Species: Bos taurus
Database: Gene Ontology annotations
Description: Binds to and increases the activity of a phosphatidylinositol 3-kinase (PI3K).
Identifier: GO:0141038
Parent terms: is a phosphatidylinositol 3-kinase regulator activity
Aspect: molecular function
Evidence codes: IDA direct assay; IEA electronic annotation

Genes annotated directly (3):
- IRS2 (insulin receptor substrate 2): enables, IEA
- PRKD1 (protein kinase D1): enables, IEA
- PIK3R1 (phosphoinositide-3-kinase regulatory subunit 1): enables, IDA PMID:1322797
